GO term: endoplasmic reticulum tubular network formation
Species: Macaca mulatta
Database: Gene Ontology annotations
Description: The aggregation, arrangement and bonding together of a set of components to form the endoplasmic reticulum (ER) tubular network. The ER tubular network is the ER part that comprises the membranes with high curvature in cross-section.
Identifier: GO:0071787
Synonyms: endoplasmic reticulum tubular network assembly; ER tubular network assembly; ER tubular network formation
Parent terms: is a cellular component assembly; is a endoplasmic reticulum tubular network organization
Aspect: biological process
Evidence codes: IBA biological aspect of ancestor; IEA electronic annotation

Genes annotated directly (3):
- RTN3 (reticulon 3): involved in, IBA; IEA
- RTN4 (reticulon 4): involved in, IBA; IEA
- ZFYVE27 (zinc finger FYVE-type containing 27): involved in, IEA; IBA

Genes annotated directly: involved in, IBA (4):
- A0A5F8AQM4
- LOC713332 (ADP-ribosylation factor-like protein 6-interacting protein 1)
- RTN1 (reticulon 1)
- RTN2 (reticulon 2)
